GO term: molybdopterin cofactor binding
Species: Rattus norvegicus
Database: Gene Ontology annotations
Description: Binding to a molybdopterin cofactor (Moco), essential for the catalytic activity of some enzymes, e.g. sulfite oxidase, xanthine dehydrogenase, and aldehyde oxidase. The cofactor consists of a mononuclear molybdenum (Mo-molybdopterin) or tungsten ion (W-molybdopterin) coordinated by one or two molybdopterin ligands.
Identifier: GO:0043546
Synonyms: Moco binding
Parent terms: is a binding
Aspect: molecular function
Evidence codes: IBA biological aspect of ancestor; IDA direct assay; IEA electronic annotation; ISO sequence orthology; ISS sequence or structural similarity

Genes annotated directly (9):
- Suox (sulfite oxidase): enables, IDA PMID:8276806; IEA; IBA; ISO
- Aox3 (aldehyde oxidase 3): enables, ISS
- Mtarc1 (mitochondrial amidoxime reducing component 1): enables, IEA; ISO
- Aox4 (aldehyde oxidase 4): enables, ISS
- Mtarc2 (mitochondrial amidoxime reducing component 2): enables, IBA; ISO
- Xdh (xanthine dehydrogenase): enables, IDA PMID:15878860; IEA; ISS; ISO
- Gphn (gephyrin): enables, IEA; ISO
- Aox2 (aldehyde oxidase 2): enables, ISS
- Aox1 (aldehyde oxidase 1): enables, IEA; ISS; ISO
